Organism: Gallus gallus
Source: Gene Ontology annotations
Aspect: cellular component
Evidence codes: IEA electronic annotation; ISS sequence or structural similarity

Genes annotated directly (4):
- FTCD (formimidoyltransferase cyclodeaminase): located in, IEA
- NAPEPLD (N-acyl phosphatidylethanolamine phospholipase D): is active in, IEA
- PGRMC1 (progesterone receptor membrane component 1): located in, ISS; IEA
- STX17 (syntaxin 17): located in, IEA

GO term: smooth endoplasmic reticulum membrane
The lipid bilayer surrounding the smooth endoplasmic reticulum.
Identifier: GO:0030868
Synonyms: SER membrane; smooth ER membrane
Parent terms: is a endoplasmic reticulum membrane; is a bounding membrane of organelle; part of smooth endoplasmic reticulum
